Organism: Homo sapiens
Source: ChEA3 tissue library, fibroblast
Content: genes co-expressed with the factor in samples of this tissue

Co-expressed genes (300):
ACOD1, CD2, CD53, CD247, HLA-DQA2, LILRA3, CCR7, CCL4, GZMB, IL1RN, IFNG, SLAMF1, SELL, CD3D, GIMAP5, ALAS2, CCL18, LILRB2, CD3E, HBB, RP11-598D12.1, PLEK, GIMAP6, RP4-669B10.6, TREML1,
IL1R2, PPBP, GPA33, AC009518.3, TDO2, GZMH, UBD, NPBWR2, TRAV12-2, OR2I1, CALML3, GZMA, GIMAP7, FMO1, SAMSN1, CCR12P, IGHM, TRAJ35, LBP, MRC1, HLA-DRB5, FCGR3A, SASH3, MMP12, P2RY10,
CD86, FTLP13, AP000244.11, C1QA, RP11-777B9.5, HAS1, TMSB4XP6, CD8B, C1QC, RP6-29D12.3, FABP1, IGHV4-34, IRF8, ZMYND15, LCP2, TTLL5, RP1-172H20.4, RP11-338O1.3, GUCY1A1, HCAR2, CCR5, CYTIP, RP3-389A20.5, TRAJ22, ADAMTS4,
GBP5, U82695.5, RP11-465I4.3, HMGN1P33, IGHV5-78, AARS1P1, TRAJ31, IGHD, PARVG, PTPRC, PI15, CD74, SLAMF8, MS4A14, OR52N1, CH17-60O17.7, IDO1, PRR21, FAM107A, HK3, BATF, HLA-DRA, TSPAN11, RNASE6, OR5A1,
IGKV1D-16, ZFHX3, CD48, C1QB, NR4A3, TYROBP, PRF1, CYBB, PTGDR, HLA-DRB1, JAML, TGFB3, HCK, OR5G1P, SPRR2B, XIRP1, ZIC5, GNA15, ZNF519P1, TRAV13-1, RP11-457I16.4, AC064853.3, LILRA1, RP11-98F19.1, HCG4P7,
SLAMF7, RP11-434D2.11, SIGLEC1, PI3, EPSTI1, NPAP1P6, SIGLEC21P, GJB3, SEMG2, CCL3, CCL19, OLFM4, MTCYBP11, AKAP4, SLC17A2, CXCL9, IL2RB, CXCL13, RFPL3, GBP4, NXF2B, FCGR2C, OR56A4, TRAV3, RP11-59D5__B.3,
FAM187B2P, IGHV1OR16-1, TNFRSF6B, OVOL1, IRF5P1, LAMC2, FCF1P4, TYMP, SIGLEC12, PTPRE, RP11-434H6.2, IL10RA, IL17REL, FOSB, ENPEP, MTND4P5, OR5AC4P, OR10G6, LST1, S100A12, SPATA31D4, VMO1, COX6CP17, TNFSF11, SLC22A12,
RASD1, THEMIS3P, AC010184.1, IL17A, OR4F7P, PASD1, TEX101, OR52N3P, SLC2A7, OR2T6, POTEA, FAM47A, AC136352.1, PABPC1P8, RP11-104H15.12, SLC10A2, MGAM2, SUPT20HL2, CCR2, OR2AG1, PPP1R26P3, HLA-F, OR14C36, ANKRD66, OPN1MW3,
LGALS9B, NOD2, OR4Q1P, GLUD1P9, RPL32P35, AC104306.4, UBTFL1, RP11-380D15.2, KRTAP10-7, NIP7P1, MTND4P27, KLK15, SLC34A1, USP17L27, USP17L28, USP17L29, USP17L30, MARK2P13, TNFSF10, TRIM60P13, SCGN, MTND3P13, SPATA31A6, TMEM82, STRCP1,
FATE1, TRPV5, OR11H2, RP11-626K17.5, PNPT1P2, DLL1, OR5T3, GOLGA8EP, AC092638.1, SPO11, LIPT1P1, FAM24A, OR13A1, HDGFL1, MTND1P28, SPATA31D3, FMO10P, RP11-88L20.1, RP11-534P19.1, IFNA16, AC005255.6, AC018880.1, TMPRSS11GP, RP11-746P2.6, RP11-501H19.2,
C16orf78, OR5BB1P, SPATA31F2P, GARIN3, DNAJB8, RP11-334E6.4, MED15P8, CTD-2649C14.1, SH2D2A, MTND5P35, PRAMEF22, AC093063.2, BNIP3P41, SAGE3P, RP11-768G3.1, AP000403.3, RP11-170L3.7, RP11-468N14.5, UGT2B29P, NDUFS5P4, C1QL1P1, CLUHP11, HIRAP1, PIGPP4, OR5M3,
ARL2BPP8, FTHL17, RP11-179G8.1, OR51L1, RP11-182E14.1, RP11-282M24.1, FAM166AP6, LONRF2P2, PRR35, PPP1R2C, LY75-CD302, OR8A2P, SLC20A1P3, HORMAD2, RP11-399F4.1, OR6C75, CARTPT, ZNF646P1, RP11-589N15.1, OR7G2, OR2G6, CHST15, OR1M1, POM121L3P, NPAP1P4

Transcription factor: IKZF1 (IKAROS family zinc finger 1)
